microRNA set: Zfp607a
Species: Mus musculus
Database: miEAA, miRTarBase mature

microRNAs (8):
mmu-miR-148a-3p, mmu-miR-148b-3p, mmu-miR-152-3p, mmu-miR-1933-3p, mmu-miR-1960, mmu-miR-3473d, mmu-miR-434-3p, mmu-miR-674-5p
